Relations of Homo sapiens SCAMP5 in curated interaction databases, through Pathway Commons

SCAMP5 interacts with APBB1 (IntAct) [PMID 24284412]; AQP6 (IntAct/BioGRID) [PMID 32296183]; ARFIP2 (IntAct/BioGRID) [PMID 32296183]; CERS4 (IntAct/BioGRID) [PMID 32296183]; CREB3 (IntAct/BioGRID) [PMID 21516116]; DNAJC5 (IntAct/BioGRID) [PMID 29997244]; FATE1 (IntAct/BioGRID) [PMID 32296183]; GDNF (IntAct/BioGRID) [PMID 32296183]; HSD17B13 (IntAct/BioGRID) [PMID 32296183]; MAPT (IntAct) [PMID 35063084]; MUC1 (IntAct/BioGRID) [PMID 32296183]; NUFIP1 (BioGRID) [PMID 26186194]; PAXIP1 (BioGRID) [PMID 21163940]; PIGP (IntAct/BioGRID) [PMID 32296183]; PITPNC1 (IntAct/BioGRID) [PMID 32296183]; PLAU (BioGRID) [PMID 21163940]; SGPL1 (IntAct/BioGRID) [PMID 32296183]; SH3GL1 (IntAct/BioGRID) [PMID 32296183]; SHISAL1 (IntAct/BioGRID) [PMID 32296183]; SLC10A6 (IntAct/BioGRID) [PMID 32296183]; SLC9A7 (IntAct/HPRD) [PMID 15840657]; SNAP23 (IntAct) [PMID 19234194]; STX4 (IntAct) [PMID 19234194]; STX6 (IntAct) [PMID 19234194]; STX8 (IntAct) [PMID 19234194].
SCAMP5 interacts with TIMMDC1 (IntAct/BioGRID) [PMID 32296183]; TLCD4 (IntAct/BioGRID) [PMID 32296183]; TMEM14B (IntAct/BioGRID) [PMID 32296183]; TMX2 (IntAct/BioGRID) [PMID 32296183]; TTPA (IntAct/BioGRID) [PMID 32296183]; VAMP3 (IntAct) [PMID 19234194]; VAMP4 (IntAct) [PMID 19234194].